# increased liver malondialdehyde level

Organism: Rattus norvegicus
Source: Rat Genome Database, Mammalian Phenotype annotations

increase in the amount of malonaldehyde in the liver

Genes whose perturbation gives this phenotype (1):
- Gja8 (gap junction protein, alpha 8): PMID:27871290

Identifier: MP:0014870
Synonyms: increased hepatic MDA level; increased liver 1,3-propanedial level; increased liver 1,3-propanedialdehyde level; increased liver 1,3-propanedione level; increased liver malonaldehyde level; increased liver malonic aldehyde level
Parent terms: is a increased malondialdehyde level; is a abnormal liver malondialdehyde level
